Organism: Homo sapiens
Source: Enrichr library lncHUB lncRNA Co-Expression
Set type: genes whose expression correlates most with the named gene across public RNA-seq samples
Resource: https://amp.pharm.mssm.edu/lnchub/

Genes (100):
ANGPTL8, GBP7, CPN2, ALDOB, SLC22A25, GCKR, INHBE, C8B, HSD17B6, HSD11B1, SERPINC1, MTHFS, GC, HORMAD2, MST1, APOH, SLCO1B1, A1BG, HAO1, APOC3, APCS, TKFC, KLKB1, PKLR, PON1,
ARG1, RBP4, ANG, ITIH1, GYS2, HPX, HAL, GPLD1, SLC38A3, PLGLB1, CYP2A13, PLG, SERPIND1, AGXT, SERPINA10, RTP3, HRG, HCN3, ABCG5, TTPAL, INHBC, SERPINA7, PNPLA3, SLC38A4, ITIH3,
F13B, LPA, F12, UPB1, APOB, KNG1, ITIH4, SLC2A2, SLC22A7, PFKFB1, AKR1D1, SLC25A20, THRSP, HSD17B13, SLC10A1, MLXIPL, PROC, ST20-MTHFS, CPB2, SLC22A1, HJV, F2, F7, ATF5, DAO,
PLGLB2, F11, ALB, C8A, LEAP2, GCK, RDH16, FETUB, F9, GLYCTK, AFM, TFR2, MTTP, UGT2B10, PIPOX, UROC1, ABCB4, CYP8B1, ABCC6, ABCG8, CYP2C18, SEBOX, CYP4F2, REEP6, SAA4

Gene set: LINC01958
